Organism: Homo sapiens
Source: Enrichr library BioPlex 2017
Set type: proteins that physically interact with the named protein or belong to its complex
Resource: http://bioplex.hms.harvard.edu/

Genes (16):
- ASB3 (ankyrin repeat and SOCS box containing 3)
- RUVBL1 (RuvB like AAA ATPase 1)
- PCDHGA5 (protocadherin gamma subfamily A, 5)
- VWCE (von Willebrand factor C and EGF domains)
- F9 (coagulation factor IX)
- TUBB (tubulin beta class I)
- CARD8 (caspase recruitment domain family member 8)
- TGM5 (transglutaminase 5)
- IL17RA (interleukin 17 receptor A)
- PCDH20 (protocadherin 20)
- CDC16 (cell division cycle 16)
- TENT5A (terminal nucleotidyltransferase 5A)
- PROZ (protein Z, vitamin K dependent plasma glycoprotein)
- IL13RA2 (interleukin 13 receptor subunit alpha 2)
- SKAP1 (src kinase associated phosphoprotein 1)
- AHCYL2 (adenosylhomocysteinase like 2)

Set: ZNHIT6
